GO term: actin filament organization
Species: Gallus gallus
Database: Gene Ontology annotations
Description: A process that is carried out at the cellular level which results in the assembly, arrangement of constituent parts, or disassembly of cytoskeletal structures comprising actin filaments. Includes processes that control the spatial distribution of actin filaments, such as organizing filaments into meshworks, bundles, or other structures, as by cross-linking.
Identifier: GO:0007015
Synonyms: actin filament organisation
Parent terms: is a supramolecular fiber organization; part of actin cytoskeleton organization
Child terms with annotated genes: actin polymerization or depolymerization (33); skeletal muscle thin filament assembly (6); actin nucleation (20); actin filament network formation (11); actin crosslink formation (7); actin filament bundle organization (38); cardiac muscle thin filament assembly (3); actin filament branching (1); actomyosin contractile ring assembly actin filament organization (2)
Aspect: biological process
Evidence codes: IBA biological aspect of ancestor; IEA electronic annotation; IMP mutant phenotype; ISS sequence or structural similarity

Genes annotated directly (4):
- CDC42 (cell division cycle 42): involved in, ISS; IBA; IEA
- ERMN (ermin): involved in, IEA; IBA
- PTK2 (protein tyrosine kinase 2): involved in, IMP PMID:15340073
- SETD3 (SET domain containing 3, actin histidine methyltransferase): involved in, ISS

Genes annotated directly: involved in, IEA (26):
- WHAMM (WAS protein homolog associated with actin, golgi membranes and microtubules)
- FSCN1 (fascin actin-bundling protein 1)
- INPPL1A (inositol polyphosphate phosphatase like 1A)
- AQP2 (aquaporin 2)
- DLG1 (discs large MAGUK scaffold protein 1)
- SH3BP1 (SH3 domain binding protein 1)
- KPTN (kaptin, actin binding protein)
- GSN (gelsolin)
- TMSB4B (thymosin beta 4B)
- PACSIN1 (protein kinase C and casein kinase substrate in neurons 1)
- CAPZA3 (capping actin protein of muscle Z-line alpha subunit 3)
- A0A8V0Y4F9
- FSCN2 (fascin actin-bundling protein 2, retinal)
- RHOF (ras homolog family member F, filopodia associated)
- WASL (Wiskott-Aldrich syndrome like)
- ARHGEF2 (Rho/Rac guanine nucleotide exchange factor 2)
- TMSB15B (thymosin beta 15B)
- BCAR1 (BCAR1 scaffold protein, Cas family member)
- CGNL1 (cingulin like 1)
- EVL (Enah/Vasp-like)
- EMP2 (epithelial membrane protein 2)
- SPIRE2 (spire-type actin nucleation factor 2)
- TMSB4X (thymosin beta 4X)
- HCLS1 (hematopoietic cell-specific Lyn substrate 1)
- A0A8V0ZRK3
- ARHGAP12 (Rho GTPase activating protein 12)

Genes annotated directly: involved in, IBA; IEA (7):
ARHGAP25, CD2AP, MYO1B, MYO1F, POF1B, RAC1, RHOD

Genes annotated directly: involved in, IBA (63):
RND3, ARHGAP36, CORO2B, PPP1R19L, MYO6, FHOD1, LOC107056274, TPM2, CORO1B, PPP1R9A, ACTC1, MYO1A, LOC121108491, MYO5A, CAP1, ELMO3, RHOH, CNN1, SHROOM3, ARHGAP6, MYO5C, CNN3, PPP1R19B, SHROOM2, MYO1H,
FHOD3, MYO1G, TPM4, RHOV, RHOG2, MYO5B, LMOD1, TPM1, SHROOM1, RND2, CORO6, MYO1E, RHOU, XIRP1, HIP1, RHOJ, TAGLN2, CORO7, CORO2A, HIP1R, RHOBTB1, RAC2, ELMO1, CNN2, SAMD14,
SH3KBP1, TMOD1, RHOC, TRPV3, LMOD3, MARCKS, TMOD2, MYO1C, RHOQ, TAGLN3, LMOD2, TRPV4, MYO19

Further genes annotated to more specific terms (88):
- LCP1 (lymphocyte cytosolic protein 1)
- SRC (SRC proto-oncogene, non-receptor tyrosine kinase)
- CAPG (capping actin protein, gelsolin like)
- VASP (vasodilator-stimulated phosphoprotein)
- DPYSL3 (dihydropyrimidinase like 3)
- TCAP (titin-cap)
- IQGAP3 (IQ motif containing GTPase activating protein 3)
- A0A8V0ZUU8
- GHRL (ghrelin/obestatin prepropeptide)
- VILL (villin like)
- COBL (cordon-bleu WH2 repeat protein)
- ARPC5 (actin related protein 2/3 complex subunit 5)
- RFLNA (refilin A)
- LOC107051449 (beta-arrestin-1)
- PHACTR1 (phosphatase and actin regulator 1)
- PLS3 (plastin 3)
- CALD1 (caldesmon 1)
- SPIRE1 (spire type actin nucleation factor 1)
- ACTR2 (ARP2 actin related protein 2)
- FMN2 (formin 2)
- ARPC1B (actin related protein 2/3 complex subunit 1B)
- RHOA (ras homolog family member A)
- RFLNB (refilin B)
- TTC17 (tetratricopeptide repeat domain 17)
- DIAPH2 (diaphanous related formin 2)
- MICAL3 (microtubule associated monooxygenase, calponin and LIM domain containing 3)
- DIAPH3 (diaphanous related formin 3)
- LIMA1 (LIM domain and actin binding 1)
- CFL2 (cofilin 2)
- ESPN (espin)
- SCIN (scinderin)
- CUL3 (cullin 3)
- BLOC1S6 (biogenesis of lysosomal organelles complex 1 subunit 6)
- A0A8V0Y055
- A0A8V1A154
- VIL1 (villin 1)
- RLTPR (RGD motif, leucine rich repeats, tropomodulin domain and proline-rich containing)
- BAIAP2L2 (BAI1 associated protein 2 like 2)
- ARPC4 (actin related protein 2/3 complex subunit 4)
- BAIAP2L1 (BAI1 associated protein 2 like 1)
- ADD2 (adducin 2)
- ARPC3 (actin related protein 2/3 complex subunit 3)
- PARVA (parvin alpha)
- WIPF3 (WAS/WASL interacting protein family member 3)
- WASHC1 (WASH complex subunit 1)
- DSTN (destrin, actin depolymerizing factor)
- ENAH (ENAH actin regulator)
- MICALL2 (MICAL like 2)
- WASHC5 (WASH complex subunit 5)
- AIF1L (allograft inflammatory factor 1 like)
- NEBL (nebulette)
- PLS1 (plastin 1)
- LUZP1 (leucine zipper protein 1)
- IQGAP2 (IQ motif containing GTPase activating protein 2)
- JMY (junction mediating and regulatory protein, p53 cofactor)
- NEB (nebulin)
- ILK (integrin linked kinase)
- CCDC53 (coiled-coil domain containing 53)
- EZR (ezrin)
- GAS2L2 (growth arrest specific 2 like 2)
- ITGB5 (integrin subunit beta 5)
- SVIL (supervillin)
- A0A8V1AAM6
- FHDC1 (FH2 domain containing 1)
- FAM107A (family with sequence similarity 107 member A)
- ARPC5L (actin related protein 2/3 complex subunit 5 like)
- TNFAIP1 (TNF alpha induced protein 1)
- MYL9 (myosin, light chain 9, regulatory)
- FLII (FLII, actin remodeling protein)
- BAIAP2 (BAI1 associated protein 2)
- NRAP (nebulin-related anchoring protein)
- CATIP (ciliogenesis associated TTC17 interacting protein)
- GAS2L3 (growth arrest specific 2 like 3)
- MICAL2 (microtubule associated monooxygenase, calponin and LIM domain containing 2)
- TWF2 (twinfilin actin binding protein 2)
- CARMIL1 (capping protein regulator and myosin 1 linker 1)
- LIMD2 (LIM domain containing 2)
- GHSR (growth hormone secretagogue receptor)
- ACTA1 (actin alpha 1, skeletal muscle)
- ARPC2 (actin related protein 2/3 complex subunit 2)
- PROX1 (prospero homeobox 1)
- FMN1 (formin 1)
- ACTR3 (ARP3 actin related protein 3 homolog)
- SPIRE1L (spire-type actin nucleation factor 1-like)
- SWAP70 (switching B cell complex subunit SWAP70)
- EFHD2 (EF-hand domain family member D2)
- ARPC1A (actin related protein 2/3 complex subunit 1A)
- WDR1 (WD repeat domain 1)
